Gene set: MED20
Species: Homo sapiens
Database: Enrichr library huMAP
Set type: proteins that physically interact with the named protein or belong to its complex
Resource: http://proteincomplexes.org/

Genes (9):
CDK19 MED12L MED13 MED14 MED17 MED23 MED25 MED27 MED29
